Parasubiculum, layer 3
Mus musculus, Enrichr library Allen Brain Atlas

Set type: genes expressed above or below the brain average in a brain structure
Resource: http://www.brain-map.org/

Up-regulated or higher (301):
Tnpo3, Dkk3, Trpc4ap, C21ORF59, Cdh2, Kctd2, Sec16a, Sfrp5, Fgfr1op2, Pla2g15, Epha5, Zp2, Zfp112, Retreg3, Prss16, Plch1, Psd3, Rbbp5, Dsc3, Rxrg, Ppp4r3b, Cldn1, Tle4, Slc6a19, Nt5c1b,
Acot1, Abca6, Uncx, Snrnp27, Fn1, Chrna5, Abhd15, Dsg2, Ptcra, Lamb3, Npl, Rlf, Dcc, Gmpr2, Ilf2, Tnnt3, Glis3, Efna1, Parp14, Espnl, Satb1, Lamc1, Tcf4, Sumo3, Pabpn1l,
Entpd1, Eid3, Megf8, Rgs18, LOC102723545, Eif4e3, Grm2, Pggt1b, Ash1l, Cxcr4, Tmem138, Tecta, Cdrt4, Ddx3y, Engase, Crnkl1, Ccl4, Ube2i, Cobll1, Cpt1c, Ppp1r3b, Zfp64, Os9, Ccn3, Ackr5,
Cep55, Ckap2, Nlrp6, Zfp706, Adgra3, Mdfic, Col19a1, Nfix, Plekhn1, Cd44, Usp10, Samd7, Gstm3, Rrp15, Rai14, Thra, Pctp, Pxdn, Noazfp, Terf2, Exosc2, Enoph1, Ferd3l, Entpd8, Med12,
Lhx2, Nudcd3, Mcm7, Tgif2lx1, Tmem200a, Abhd14b, Cdh20, Dlgap1, Yme1l1, Trpc5, Vezf1, Tceal5, Mkln1, Dcn, Ptpru, Arhgef7, FLJ22184, Rph3al, Gtf2e1, Tshz2, Pard6b, Gata3, Lpar3, Zfp560, Adck1,
Dppa2, Prlhr, Zfp593, Bmp3, Ltn1, Dok3, Sinhcaf, Hlf, Scnn1a, Nek8, Htr1a, TP53BP2, Wfs1, Vkorc1l1, Pxmp2, Guk1, Atp12a, Kif23, Arl11, Fem1a, Ddx25, Pinx1, Ankrd17, Kcnc4, Cars1,
Crx, Slc30a7, Klk7, Gpd2, Cox4i2, S100g, Rbm26, Map3k11, Trps1, Cdc25b, C9ORF43, Eif2b4, Mrps31, Mdp1, Opn1sw, Slc25a44, Ctsg, Myadm, Tmem160, Gosr1, Tex13a, Fam13c, Rgs3, ZNF317, Atp10a,
Rhbdd3, Hsd17b6, Loxl2, Mamstr, Podnl1, Polr2k, Trpv6, Pitx2, Sprr1a, Slc10a7, ZNF729, Slc35f1, Parm1, Nrp1, Pou5f1, Khdrbs3, Castor2, Brd9, Aacs, Nkain2, Or6a2, Nxph3, Exoc3l, Gabra5, Stag1,
Alox15, Sstr3, Dtx1, Igdcc3, Rxfp1, P2ry6, Tbc1d7, Slc8a1, Macrod2, Elk3, Zbtb16, Dok5, Prpf38a, Plscr3, Ushbp1, Il1rapl2, Pkdrej, Arsb, St3gal1, Osbpl11, Ykt6, Mrpl37, Cbln3, Cbln4, Kel,
Adgra2, Khdrbs2, Igsf6, Ubxn2b, Pcdhb12, Pcdha1, Ppp1r14c, Spatc1, Nr4a2, Nxnl1, Trib2, Pgm2, Tmeff1, Col5a1, Gpr161, Dab2ip, Slmap, Adcy8, C10ORF35, Ammecr1l, Chrd, Mrpl55, Rspo2, Prkrip1, Pth2r,
Spata19, Tmem100, Adam30, Neurod6, Il2rb, Lpcat3, Grp, Irx6, Tmem44, KIAA1804, Klf5, Clec12a, Homer2, Abca8b, Ap1m2, Usp24, Trafd1, Pcdha12, Exosc6, Prph, Edar, Gmip, Cdc14a, Fbf1, Tnfaip8l3,
Zfp512, Slc26a4, Zc3h14, Hdac5, Serpini1, Prg2, Trpt1, Hs6st3, Abca3, Extl1, Lrrc56, Rdh10, Dus1l, Nkap, Bmp4, Btf3l4, Necab1, Sike1, Sgcd, Sh3bp1, Mucl3, Cytl1, Wdsub1, Xrcc6, Hand1,
Helb

Down-regulated or lower (300):
Klk6, Nrip2, Trnt1, Nanos3, Dydc2, Penk, Mtor, Drd2, Vasp, Kcnk16, Gnb3, Prkca, Dazap2, Vars1, Zbtb12, Art3, Slc25a34, Glb1l, Col4a4, Tmem208, Rit1, Fbxo5, Shox2, Kcnrg, C20ORF141,
Prdx4, Dclre1b, Smtnl2, Tmem209, Chst7, Sftpc, Rrad, Cacna1c, Ano10, C14ORF119, Ppm1n, Rad50, B4galnt2, Mrpl19, Klhl1, Pkn2, Hars2, Grhl2, Pcsk6, Tpcn2, Neil1, Pknox1, Veph1, Zfhx4, Myom3,
Gtf3a, Lss, Senp5, C9ORF116, Cmpk2, Ccdc120, Ppp1r3f, Ctnnal1, Cebpg, ZNF205, Surf4, Fam81b, Tyk2, Plekhh2, Ftmt, Jak3, Arrdc5, Pik3r4, Nfatc2, Tjp3, Copg2, Plaat1, Tbc1d10c, Itgax, Ntaq1,
Pde7a, Fzd1, Lipt2, Sgpp2, Zfp462, Slc25a15, Fpgs, Slc7a10, C6ORF118, Padi2, Hadha, Gpr183, Neurl3, Tlcd2, Nodal, Tmem196, Dnai7, NAT6, C1ORF192, Vamp5, Cst8, C14ORF80, Isl1, C16ORF52, Bank1,
Tbx2, Ostc, Rtn4ip1, Nfatc1, Fam151b, Nog, Cdc50b, Postn, Nup93, Tifa, Ifngr1, Mttp, Tafa4, Bcl2l13, TAS2R16, ZNF444, Prdm4, Pdyn, Fst, Myh10, C16ORF54, Cldn12, Parn, Apeh, C1ORF234,
Txndc8, Sorcs1, Pigv, Tmc4, Mkrn3, C16ORF58, Tsr2, Plod1, Itgam, Acacb, Shld2, Tex13b, Ube2v1, Adamtsl4, Rasip1, H1f3, Amy2b, Cyld, Rag2, Plin3, Ankfn1, Gpx2, Pgpep1l, Sufu, Top3a,
Lonp2, Pappa2, C3ORF20, Frs3, Pmel, Upk3b, Spag7, Ppp4r1, Ufsp1, Prdx5, Sox15, Zdhhc22, Prpsap2, Atp11c, Pld5, Bpnt2, Dhrs13, Plbd2, Lrrc20, Immt, Gkap1, Tchp, C11ORF65, Mrgprx2, Cpsf2,
Ric8b, Lancl3, Golgb1, Itgav, Zfp750, Gpr75, Itpkb, Wnt2b, C15ORF26, Pdcd1, Golph3l, Oasl2, Hmgb4, Pyroxd2, Glyat, Gabrq, Zpbp, C9ORF64, Fbxl13, Tmem26, Mgst2, Cyth2, Klhdc8b, Tll2, Nalcn,
Ccl11, St18, Gtf2ird1, Pm20d2, Tmem87b, Mrpl1, Nhlrc2, Mapk15, Scn10a, Tssk4, Abhd4, Vwa5a, Lmod2, Or2ag1, UGT1A4, Pdcd2l, Mettl15, Adhfe1, Dguok, Or2b11, C1ORF174, Ppy, Glra1, C9ORF69, Pglyrp2,
Efhc2, Zfp30, Bmx, Stag2, Tapbp, Derl3, Rspo1, Plin5, Hgs, Fggy, Cdkl4, Chaf1a, Bbs5, Mesd, Cd14, Pde3a, Arhgap36, Enpp4, Ppp4c, Sigirr, Nenf, Timm23, Vsig10l, Cat, Cer1,
Usp6nl, Hepacam2, Cdr2, Lingo4, Kpna7, Tmem67, Rassf4, Slc5a9, Akap12, Tmco1, Pym1, LOC101929469, Mmp15, Plb1, ZNF558, Slc30a10, Lrp2bp, Trip11, Zcchc17, Dtwd2, Adam11, Musk, Rassf9, Mark4, Stk31,
Lrrc8c, Zfp521, S1pr2, Scaper, Slc25a25, Tgds, Nanos1, Ube2o, Mab21l2, Fcgr2b, Zswim5, Pcdha7, Rassf8, Sncg, Paqr5, Prss42, Zbtb7b, Mmel1, Scg2, Uts2, Ostm1, Tbk1, Lmf1, Marchf8, Gip
